Organism: Candida tropicalis MYA-3404
Source: Gene Ontology annotations
Aspect: biological process
Evidence codes: IEA electronic annotation

Genes annotated directly: acts upstream of or within, IEA (4):
- NIK1 (Nik1p)
- CHK1 (Chk1p)
- SLN1 (Sln1p)
- RAS1 (Ras family GTPase)

GO term: cellular response to farnesol
Any process that results in a change in state or activity of a cell (in terms of movement, secretion, enzyme production, gene expression, etc.) as a result of a farnesol stimulus.
Identifier: GO:0097308
Parent terms: is a cellular response to lipid; is a cellular response to alcohol; is a response to farnesol
